Gene list: PMC11126959__F2
Species: Homo sapiens
Database: Harmonizome dataset PFOCR Pathway Figure Associations 2024
Description: Biosynthesis of O-GlcNAc (Pathway Figure Optical Character Recognition, )
Study: PMC11126959
Link: https://pfocr.wikipathways.org/figures/PMC11126959__F2.html
Set type: pathway
Association: protein-pathway associations extracted from figures in published literature
Measurement: association by literature curation

Genes (8):
- AMDHD2 (amidohydrolase domain containing 2)
- GFPT1 (glutamine--fructose-6-phosphate transaminase 1)
- GNPNAT1 (glucosamine-phosphate N-acetyltransferase 1)
- GPI (glucose-6-phosphate isomerase)
- NAGK (N-acetylglucosamine kinase)
- OGA (O-GlcNAcase)
- PGM3 (phosphoglucomutase 3)
- TH (tyrosine hydroxylase)
